Organism: Mus musculus
Source: miEAA, GO Annotations indirect mature

microRNAs (19):
mmu-miR-665-3p, mmu-miR-29a-3p, mmu-miR-3076-3p, mmu-miR-1195, mmu-miR-804, mmu-let-7b-5p, mmu-miR-706, mmu-miR-327, mmu-miR-876-5p, mmu-miR-15a-5p, mmu-miR-10b-5p, mmu-miR-324-5p, mmu-miR-3089-5p, mmu-miR-298-5p, mmu-miR-3470b, mmu-miR-709, mmu-miR-10a-5p, mmu-miR-339-5p, mmu-miR-340-5p

microRNA set: D-glucose transmembrane transporter activity (GO:0055056)
